# Taurine and Hypotaurine Metabolism

Organism: Rattus norvegicus
Source: SMPDB, Enrichment Map gene sets
Note: members projected from human orthologs

Genes (5):
Ado, Cdo1, Csad, Gad1, Ggt6

Identifier: SMP0000021
